Organism: Bos taurus
Source: Gene Ontology annotations
Aspect: molecular function
Evidence codes: IEA electronic annotation; ISS sequence or structural similarity

Genes annotated directly (1):
- BEST2 (bestrophin 2): enables, ISS; IEA

Further genes annotated to more specific terms (24):
- A0AAA9S9T4
- A0AAF6YHR7
- AQP1 (aquaporin 1)
- CFTR (CF transmembrane conductance regulator)
- CNGA1 (cyclic nucleotide gated channel subunit alpha 1)
- CNGA2 (cyclic nucleotide gated channel subunit alpha 2)
- CNGA3 (cyclic nucleotide gated channel subunit alpha 3)
- CNGA4 (cyclic nucleotide gated channel subunit alpha 4)
- CNGB1 (cyclic nucleotide gated channel subunit beta 1)
- CNGB3 (cyclic nucleotide gated channel subunit beta 3)
- HCN1 (hyperpolarization activated cyclic nucleotide gated potassium channel 1)
- HCN2 (hyperpolarization activated cyclic nucleotide gated potassium and sodium channel 2)
- HCN4 (hyperpolarization activated cyclic nucleotide gated potassium channel 4)
- ITPR1 (inositol 1,4,5-trisphosphate receptor type 1)
- ITPR2 (inositol 1,4,5-trisphosphate receptor type 2)
- ITPR3 (inositol 1,4,5-trisphosphate receptor type 3)
- MCOLN1 (mucolipin TRP cation channel 1)
- RYR1 (ryanodine receptor 1)
- RYR2 (ryanodine receptor 2)
- RYR3 (ryanodine receptor 3)
- TPCN1 (two pore segment channel 1)
- TPCN2 (two pore segment channel 2)
- TRPA1 (transient receptor potential cation channel subfamily A member 1)
- TRPM2 (transient receptor potential cation channel subfamily M member 2)

GO term: intracellularly ligand-gated monoatomic ion channel activity
Enables the transmembrane transfer of an ion by a channel that opens when a specific intracellular ligand has been bound by the channel complex or one of its constituent parts.
Identifier: GO:0005217
Synonyms: intracellular ligand-gated monoatomic ion channel activity
Parent terms: is a ligand-gated monoatomic ion channel activity
Child terms with annotated genes: intracellularly cyclic nucleotide-activated monoatomic cation channel activity (11); intracellularly gated calcium channel activity (11); intracellularly phosphatidylinositol-3,5-bisphosphate-gated monatomic cation channel activity (3); intracellularly ATP-gated ion channel activity (1)
